Organism: Danio rerio
Source: ZFIN single-gene phenotypes, by affected structure or process
Aspect: biological process

Genes whose perturbation gives this phenotype (1):
- rag1 (recombination activating 1): (decreased efficacy) rag1<t26683/t26683> ZDB-PUB-170810-6

Phenotype: inflammatory response to antigenic stimulus
An inflammatory response to an antigenic stimulus, which can be include any number of T cell or B cell epitopes.
Identifier: GO:0002437
Parent terms: is a inflammatory response; is a immune response
